Organism: Caenorhabditis elegans
Source: WormBase anatomy annotations

Genes expressed here (6):
- flp-3 (TPLGTMRF-amide): WBPaper00024197; WBPaper00061871
- flp-21 (GLGPRPLRF-amide): WBPaper00024197
- egl-2 (Potassium voltage-gated channel protein eag): WBPaper00059520
- pck-1 (Phosphoenolpyruvate carboxykinase): WBPaper00059520
- R01E6.5 (Histidine-rich glycoprotein-like): WBPaper00026629
- cdc-25.4 (M-phase inducer phosphatase): WBPaper00050301

Further genes annotated to more specific terms (17):
cho-1, cysl-1, gar-3, gpa-1, lgc-35, lin-29, mab-3, ntr-2, rig-6, sra-1, sra-6, top-1, unc-103, unc-17, unc-38, unc-63, unc-7

Structure: spicule neuron
Sensory neuron of copulatory spicule in male, cilliated, open to outside at tip of spicule.
Identifier: WBbt:0005831
Parent terms: is a sensory neuron; part of copulatory spicule
Child terms with annotated genes: SPC (13); SPV (9); SPD (8)
